Organism: Homo sapiens
Source: Harmonizome dataset DisGeNET Gene-Disease Associations
Set type: disease
Association: gene-disease associations curated from genetic association studies
Measurement: genetic association by data aggregation from genome-wide association and other genetic association studies

Genes (11):
ANKRD11, GATA6, GPC3, GPC4, HOXA5, HOXB5, IFT57, PUF60, RBM8A, RUNX2, SON

Set: Cervical Rib
Link: https://www.disgenet.org/browser/0/1/0/C0158779
